Organism: Homo sapiens
Source: ScType database
Tissue: Hippocampus

Expressed markers (7):
- RELN (reelin)
- TRP73
- EYA2 (EYA transcriptional coactivator and phosphatase 2)
- LHX1OS
- EBF3 (EBF transcription factor 3)
- CACNA2D2 (calcium voltage-gated channel auxiliary subunit alpha2delta 2)
- NHLH2 (nescient helix-loop-helix 2)

Cell type: Cajal-Retzius, Hippocampus
